Organism: Mus musculus
Source: MSigDB 2026.2.Mm, Mammalian Phenotype Ontology

Members (19):
Thra, Brd2, Mir375, Dnajb9, Zbtb20, Rims2, Sstr5, Slc2a2, Dpp4, Prox1, Lepr, Sec61a1, Gls2, Klf15, Clic5, Nqo1, Fto, G6pc3, Gcgr

Set: MP_INCREASED_CIRCULATING_GLUCAGON_LEVEL
increase in the blood concentration of the peptide hormone secreted by the alpha cells of the pancreas that normally plays an important role in regulation of blood glucose concentration, ketone metabolism, and several other biochemical and physiological processes
Exact source: MP:0002712
